# energy coupled proton transmembrane transport, against electrochemical gradient

Organism: Homo sapiens
Source: Harmonizome dataset GO Biological Process Annotations
Set type: biological process
Association: gene-biological process associations from curated gene annotations
Measurement: association by literature curation

The transport of protons across a membrane and against an electrochemical gradient, using energy from a source such as ATP hydrolysis, light, or electron transport. (Gene Ontology, GO_0015988)

Genes (29):
- ATP1A2 (ATPase Na+/K+ transporting subunit alpha 2)
- ATP1A4 (ATPase Na+/K+ transporting subunit alpha 4)
- ATP4A (ATPase H+/K+ transporting subunit alpha)
- ATP5F1A (ATP synthase F1 subunit alpha)
- ATP5F1B (ATP synthase F1 subunit beta)
- ATP5MC1 (ATP synthase membrane subunit c locus 1)
- ATP5MC2 (ATP synthase membrane subunit c locus 2)
- ATP5MC3 (ATP synthase membrane subunit c locus 3)
- ATP6AP1 (ATPase H+ transporting accessory protein 1)
- ATP6AP1L (ATPase H+ transporting accessory protein 1 like (pseudogene))
- ATP6V0A1 (ATPase H+ transporting V0 subunit a1)
- ATP6V0A2 (ATPase H+ transporting V0 subunit a2)
- ATP6V0A4 (ATPase H+ transporting V0 subunit a4)
- ATP6V0B (ATPase H+ transporting V0 subunit b)
- ATP6V0C (ATPase H+ transporting V0 subunit c)
- ATP6V0D1 (ATPase H+ transporting V0 subunit d1)
- ATP6V0D2 (ATPase H+ transporting V0 subunit d2)
- ATP6V0E1 (ATPase H+ transporting V0 subunit e1)
- ATP6V0E2 (ATPase H+ transporting V0 subunit e2)
- ATP6V1A (ATPase H+ transporting V1 subunit A)
- ATP6V1B1 (ATPase H+ transporting V1 subunit B1)
- ATP6V1B2 (ATPase H+ transporting V1 subunit B2)
- ATP6V1C1 (ATPase H+ transporting V1 subunit C1)
- ATP6V1C2 (ATPase H+ transporting V1 subunit C2)
- ATP6V1E1 (ATPase H+ transporting V1 subunit E1)
- ATP6V1E2 (ATPase H+ transporting V1 subunit E2)
- ATP6V1F (ATPase H+ transporting V1 subunit F)
- ATP6V1H (ATPase H+ transporting V1 subunit H)
- TCIRG1 (T cell immune regulator 1, ATPase H+ transporting V0 subunit a3)

Link: http://amigo.geneontology.org/amigo/term/GO:0015988
